Set: PMC6600375 F1
Species: Homo sapiens
Database: Enrichr library PFOCR Pathways 2023
Study: PMC6600375
Set type: genes read from a pathway figure of a published paper
Resource: https://pfocr.wikipathways.org/

Genes (12):
SMAD2, SMAD3, TRAF6, SMAD7, SMAD4, GRB2, PAK2, SMURF1, CDC42, MTOR, SMURF2, TRAF4
